Organism: Schizosaccharomyces pombe
Source: Gene Ontology annotations
Aspect: cellular component
Evidence codes: IBA biological aspect of ancestor; IEA electronic annotation; TAS traceable author statement

Genes annotated directly (3):
- rqt2 (ATP-dependent RNA helicase): part of, TAS PMID:32099016; IEA
- rqt4 (transcription coactivator Rqt4): part of, TAS PMID:32099016; IEA; IBA
- rqt3 (CUE domain-containing protein Cue3): part of, TAS PMID:32099016

GO term: RQC-trigger complex
A ribosome disassembly complex which dissociates stalled ribsome subunits as part of the ribosome quality control pathway. RQT complex is composed of a RNA helicase-family protein yeast Rqt2 (human ASCC3), a ubiquitin-binding protein yeast Rqt3, (human ASCC2), and Rqt4 (human TRIP4). The human complex has an additional component protein ASCC1 and can act as a transcriptional coactivator by interacting with transcription factors such as NF-kappa B.
Identifier: GO:0180022
Synonyms: activating signal cointegrator 1 complex; ASC-1 complex; RQT complex
Parent terms: is a protein-containing complex
